# MP:0002032 increased sarcoma incidence

Organism: Mus musculus
Source: Enrichr library MGI Mammalian Phenotype 2017
Set type: genes associated with a phenotype

Genes (43):
- Kras (Kras proto-oncogene, GTPase)
- Smurf2 (SMAD specific E3 ubiquitin protein ligase 2)
- Smarcb1 (SWI/SNF related BAF chromatin remodeling complex subunit B1)
- Foxn1 (forkhead box N1)
- Atad5 (ATPase family, AAA domain containing 5)
- Apex1 (apurinic/apyrimidinic endonuclease 1)
- Slc33a1 (solute carrier family 33 (acetyl-CoA transporter), member 1)
- Met (met proto-oncogene, receptor tyrosine kinase)
- Ing2 (inhibitor of growth family, member 2)
- Plk1 (polo like kinase 1)
- Cdkn2a (cyclin dependent kinase inhibitor 2A)
- Recql4 (RecQ protein-like 4)
- Fen1 (flap structure specific endonuclease 1)
- Atm (ataxia telangiectasia mutated)
- Ssbp2 (single-stranded DNA binding protein 2)
- Actb (actin, beta)
- Wif1 (Wnt inhibitory factor 1)
- Lzts1 (leucine zipper, putative tumor suppressor 1)
- Cul9 (cullin 9)
- Srpx (sushi-repeat-containing protein)
- Trim62 (tripartite motif-containing 62)
- Pms2 (PMS1 homolog2, mismatch repair system component)
- Cdkn2b (cyclin dependent kinase inhibitor 2B)
- Dgkd (diacylglycerol kinase, delta)
- Prdx1 (peroxiredoxin 1)
- Ranbp2 (RAN binding protein 2)
- Bub1 (BUB1, mitotic checkpoint serine/threonine kinase)
- Ifng (interferon gamma)
- Lats1 (large tumor suppressor)
- Rnf8 (ring finger protein 8)
- Pinx1 (PIN2/TERF1 interacting, telomerase inhibitor 1)
- Mdm2 (MDM2 proto-oncogene)
- Pold1 (polymerase (DNA directed), delta 1, catalytic subunit)
- Gpx7 (glutathione peroxidase 7)
- Asxl1 (ASXL transcriptional regulator 1)
- Arid4a (AT-rich interaction domain 4A)
- Nf2 (neurofibromin 2)
- Exo1 (exonuclease 1)
- Prkar1a (protein kinase, cAMP dependent regulatory, type I, alpha)
- Bub1b (BUB1B, mitotic checkpoint serine/threonine kinase)
- Htatip2 (HIV-1 Tat interactive protein 2)
- Hic1 (hypermethylated in cancer 1)
- Sptbn1 (spectrin beta, non-erythrocytic 1)
